Organism: Xenopus tropicalis
Source: Gene Ontology annotations
Aspect: molecular function
Evidence codes: IEA electronic annotation

Genes annotated directly (3):
- ckb (creatine kinase, brain): enables, IEA
- ckm (creatine kinase, M-type): enables, IEA
- ckmt1b (creatine kinase, mitochondrial 1B): enables, IEA

GO term: phosphotransferase activity, nitrogenous group as acceptor
Catalysis of the transfer of a phosphorus-containing group from one compound (donor) to a nitrogenous group (acceptor).
Identifier: GO:0016775
Parent terms: is a transferase activity, transferring phosphorus-containing groups
Child terms with annotated genes: creatine kinase activity (3)
